# Chronic fatigue

Organism: Homo sapiens
Source: Human Phenotype Ontology gene annotations

Subjective feeling of tiredness characterized by a lack of energy and motivation that persists for six months or longer.

Genes with this phenotype in their diseases (27):
- AEBP1 (AE binding protein 1): Ehlers-Danlos syndrome, classic-like, 2 (OMIM:618000, 1/1)
- ALDH4A1 (aldehyde dehydrogenase 4 family member A1): Hyperprolinemia type 2 (ORPHA:79101, frequent)
- BRCA1 (BRCA1 DNA repair associated): Familial pancreatic carcinoma (ORPHA:1333, very frequent)
- BRCA2 (BRCA2 DNA repair associated): Familial pancreatic carcinoma (ORPHA:1333, very frequent)
- CDKN2A (cyclin dependent kinase inhibitor 2A): Familial pancreatic carcinoma (ORPHA:1333, very frequent)
- EIF2AK4 (eukaryotic translation initiation factor 2 alpha kinase 4): pulmonary venoocclusive disease 2 (OMIM:234810, 2/4)
- GUK1 (guanylate kinase 1): mitochondrial DNA depletion syndrome-21 (OMIM:621071, 4/4)
- IVNS1ABP (influenza virus NS1A binding protein): immunodeficiency 70 (OMIM:618969)
- KRAS (KRas proto-oncogene, GTPase): Familial pancreatic carcinoma (ORPHA:1333, very frequent)
- MC2R (melanocortin 2 receptor): Familial glucocorticoid deficiency (ORPHA:361, frequent)
- MDM4 (MDM4 regulator of p53): bone marrow failure syndrome 6 (OMIM:618849, 2/4)
- MRAP (melanocortin 2 receptor accessory protein): Familial glucocorticoid deficiency (ORPHA:361, frequent)
- NLRP3 (NLR family pyrin domain containing 3): Muckle-Wells syndrome (OMIM:191900, 3/3)
- NNT (nicotinamide nucleotide transhydrogenase): Familial glucocorticoid deficiency (ORPHA:361, frequent)
- PALB2 (partner and localizer of BRCA2): Familial pancreatic carcinoma (ORPHA:1333, very frequent)
- PALLD (palladin, cytoskeletal associated protein): Familial pancreatic carcinoma (ORPHA:1333, very frequent)
- PSAP (prosaposin): Gaucher disease due to saposin C deficiency (OMIM:610539, 2/2)
- RABL3 (RAB, member of RAS oncogene family like 3): Familial pancreatic carcinoma (ORPHA:1333, very frequent)
- SLC13A1 (solute carrier family 13 member 1): hyposulfatemia with skeletal dysplasia (OMIM:621654, 1/1)
- SMAD2 (SMAD family member 2): Loeys-Dietz syndrome 6 (OMIM:619656, 2/4)
- SMAD3 (SMAD family member 3): Aneurysm-osteoarthritis syndrome (ORPHA:284984, frequent); aneurysm-osteoarthritis syndrome (OMIM:613795, 22/56)
- SMAD4 (SMAD family member 4): Familial pancreatic carcinoma (ORPHA:1333, very frequent)
- STAR (steroidogenic acute regulatory protein): Familial glucocorticoid deficiency (ORPHA:361, frequent)
- TFR2 (transferrin receptor 2): TFR2-related hemochromatosis (ORPHA:225123, frequent)
- TGFBR1 (transforming growth factor beta receptor 1): Loeys-Dietz syndrome 1 (OMIM:609192, 1/1)
- TP53 (tumor protein p53): Familial pancreatic carcinoma (ORPHA:1333, very frequent)
- TXNRD2 (thioredoxin reductase 2): Familial glucocorticoid deficiency (ORPHA:361, frequent)

Identifier: HP:0012432
Synonyms: Chronic extreme exhaustion
Parent terms: is a Fatigue
